Gene list: GOBP_MEMBRANELESS_ORGANELLE_ASSEMBLY
Species: Mus musculus
Database: MSigDB 2026.2.Mm, GO biological process
Description: membraneless organelle assembly
Exact source: GO:0140694

Members (465):
Chmp4c, Rab11a, Csrp2, Srf, Cpap, Poc1b, Tfb1m, Cnot2, Cep120, Plk2, Ddb1, Poldip2, Synpo2l, Cenpp, Ythdf3, Bicd1, Rps25, Lsm4, Ogfod1, Ccsap, Atg5, Cenpx, Cep63, Sugt1, Cenpe,
Cep76, Ttn, Neurl2, Hsf1, Limd1, Mapre1, Negr1, Tubb1, Sbds, Prc1, Caprin1, Haus2, Haus5, Map10, Mcidas, Misp, Eif5b, Rc3h1, Stag2, Dcaf13, Chmp1a, Prkar1a, Mrm2, Rbm14, Tpr,
Nop2, Haus4, Rnf4, Kif3b, Becn1, Rbfa, Cenpa, Prkd1, Cds1, Cenpw, Kifc5b, Ddx3x, Sqstm1, mt-Rnr1, Ccdc15, Rttn, Rps6, Kat2b, Pdgfrb, Ubap2l, Cdk5rap2, Sac3d1, Fmr1, Grb7, Kash5,
Cep72, Lsm14a, Tubgcp6, Cdc20b, Cnot6l, Kif15, Tnrc6a, Myom2, Pten, Bccip, Pogz, Rps3, Alkbh5, Mterf3, Cnot7, Cflar, Stil, Bcas2, Myom1, Myh6, Acta1, Cirbp, Cnot6, Plin5, Rangrf,
Rpl5, Noct, Cntrob, Cep44, Washc5, Cetn2, Edc3, Mylk3, Adig, Haus1, Smim22, Mfn2, Hdac6, Actg1, Cenpk, Chmp5, Ago2, Mettl17, Flii, Vil1, Senp6, C1qbp, Mis12, Ddx6, Wdr62,
Atxn2, Fastkd2, Mapre3, Rrp7a, Lmod3, Prrc2c, Rps14, Ang4, Cenpt, Eif5, Eml3, Haus8, Plk1, Trappc12, Cds2, Kifc1, Numa1, Dazap2, Mybpc1, Chmp6, Wdr1, Mettl1, Tcap, Mtg2, Mybpc3,
Asb7, Hdac3, Mettl15, Flna, Fbxo30, Xirp1, Tubgcp5, Kif2a, Mzt1, H3f3c, Spice1, Abraxas2, Snhg15, Ddx28, Deup1, Tubb5, Surf6, Dab2ip, Atxn2l, Nebl, Bscl2, Racgap1, Eif4enif1, Mis18a, Mapk15,
Mdn1, Chmp2b, Itgb1, Alms1, Rps10, Nat9, Ang6, Csrp1, Birc5, Smad4, Mtg1, Dhx30, Poc5, Cep152, Itgb3bp, Npm1, Ngrn, Cenpi, Mybl2, Zar1, Rcc1l, Oip5, Eif2s1, Stard9, mt-Rnr2,
Cep192, Cdk2, Incenp, Mospd2, Csrp3, Dhx29, Fhod3, Septin1, Myl2, Flnc, Hdac7, Zfyve1, Rps15, Mybph, Liat1, Jmjd6, Nrap, Ckap2l, Prkaa1, Ep300, Cetn4, Clasp1, Usp10, Fxr1, Wdr90,
Ndufab1, Klhl41, Krt19, Rps28, Nsun2, Syt1, Efl1, Rpl38, Dicer1, Cep85, Gtpbp8, Septin12, Nip7, Smc3, Smc1a, Vps4b, Chmp2a, Myh11, Cfl2, Pisd, Myoz3, Gtpbp10, Rpl11, Ccdc78, Kansl1,
Patl1, C2cd3, Casq1, Fabp1, Tnnt2, Ppp1r35, Ska3, Hjurp, Pan2, Lsm14b, Rps19, Nsun4, Tia1, Myom3, Neb, Nbdy, Ythdf1, Rpf2, Spag5, Ccdc57, Ccdc66, Ankrd23, Hspa1b, Cdc20, Kat2a,
Cenph, G3bp2, Chmp7, Uhrf1, Mis18bp1, Pibf1, Mylk4, Ppp2r1b, Nkx2-5, Ccdc61, Heca, Fau, 4933427D14Rik, Eral1, Gtf2b, Trim21, Plk4, Tufm, Stag1, Ldb3, Qki, Aup1, Cetn1, Kat5, Mrto4,
Gpsm2, Ndc80, Mypn, Cenpo, Cnot1, Pan3, Cep295nl, Nup62, Ythdf2, Aurkb, Zfp207, Pum2, Adprhl1, Ska1, Xrcc5, Rhoa, Trim37, Map9, Mybpc2, Fus, Six4, Actn2, Tnnt3, Pgm5, Rpsa,
Myoz2, Ripor2, Fitm2, Mdm1, Chmp1b, Lzts2, Noa1, Tmod2, Hdac2, Prkdc, Fitm1, Ang2, Fabp4, Ncor1, Igf2bp1, Ldaf1, Haus6, Tubgcp2, Rab40c, Pla2g4c, Wapl, Kntc1, Washc1, Nek2, Rpl24,
Lmod1, Mcat, Cdca8, Ino80, Dync1h1, Epha4, Rpl10l, Abraxas1, Actc1, Patl2, Chmp3, Dlgap5, Pdgfra, Krt8, Cep135, Ccdc69, Myoz1, Haus3, Gtpbp6, Csnk1d, Tubgcp3, Nop53, Csde1, Plec, Rnf213,
Mapre2, Tmod1, Fbxo5, Bmp10, Kif23, Ogt, Fabp2, Bop1, Wrap73, Tnnt1, Mrm3, Ezr, Kif4, Khdc3, C9orf72, Mterf4, Pls1, Chek2, Prkaa2, Ccdc183, Eif2a, Tpx2, Sass6, Prickle1, Mrps2,
Sqle, Pspc1, Mpv17l2, Cenpc1, Cenpn, E2f4, Zfp574, Tpm1, Prox1, D7Ertd443e, Ang, Drg1, Hnrnpu, Dhx37, Aspm, G3bp1, Wnk1, Aurka, Haus7, Styxl1, Kat8, Ar, Cltc, Kpnb1, Malsu1,
Ccp110, Clasp2, Myh10, Eif6, Wnk3, Nasp, Tmod4, Cep295, Prmt1, Rcc1, Mef2c, Abt1, Tubgcp4, Casq2, Cavin4, Ang5, Hspa1a, Cenpv, Kansl3, Kif11, Arhgef10, Rrs1, Ppp2r1a, Capn3, Mlh1,
Ccnb2, Brix1, Golga2, Hif1a, Cav3, Cep97, Ska2, Tmod3, Pwp2, Myl9, Lmod2, Rps23, Aaas, Edn1, Akap13
